Organism: Homo sapiens
Source: miEAA, miRTarBase mature

microRNAs (31):
- hsa-miR-362-3p
- hsa-miR-1185-1-3p
- hsa-miR-548c-3p
- hsa-miR-30b-5p
- hsa-miR-302c-5p
- hsa-miR-107
- hsa-miR-8485
- hsa-miR-16-5p
- hsa-miR-132-3p
- hsa-miR-1-3p
- hsa-miR-877-3p
- hsa-let-7f-2-3p
- hsa-miR-30e-5p
- hsa-miR-103a-3p
- hsa-miR-651-3p
- hsa-miR-30d-5p
- hsa-miR-587
- hsa-miR-142-3p
- hsa-miR-377-3p
- hsa-miR-329-3p
- hsa-miR-652-3p
- hsa-miR-5683
- hsa-miR-30a-5p
- hsa-miR-548o-3p
- hsa-miR-551b-5p
- hsa-miR-552-5p
- hsa-miR-212-3p
- hsa-miR-148b-3p
- hsa-miR-1185-2-3p
- hsa-miR-1323
- hsa-miR-30c-5p

microRNA set: EML4
